# Charcot-Marie-Tooth disease dominant intermediate F

Organism: Homo sapiens
Source: GenCC gene-disease validity submissions

Genes (1):
- GNB4 (G protein subunit beta 4): strong (autosomal dominant, Labcorp Genetics (formerly Invitae)) PMID:23434117 PMID:27908631; supportive (autosomal dominant, Orphanet) PMID:23434117; strong (autosomal dominant, PanelApp Australia) PMID:23434117 PMID:27908631

Identifier: MONDO:0014074
